microRNA set: NONMMUG043534
Species: Mus musculus
Database: miEAA, NPInter precursor

microRNAs (1):
- mmu-mir-222
